Gene set: T84
Species: Homo sapiens
Database: Harmonizome dataset GDSC Cell Line Gene Expression Profiles
Set type: cell line
Association: gene-cell line associations by differential expression of gene across cell lines
Measurement: gene expression by microarray

High expression (149):
- APOOL (apolipoprotein O like)
- PTPRO (protein tyrosine phosphatase receptor type O)
- SLC12A2 (solute carrier family 12 member 2)
- TBC1D12 (TBC1 domain family member 12)
- HEPH (hephaestin)
- DEFA6 (defensin alpha 6)
- ZG16 (zymogen granule protein 16)
- SNX13 (sorting nexin 13)
- MAPKAPK5 (MAPK activated protein kinase 5)
- DEFA5 (defensin alpha 5)
- PKP2 (plakophilin 2)
- CMAS (cytidine monophosphate N-acetylneuraminic acid synthetase)
- SFMBT1 (Scm like with four mbt domains 1)
- FABP1 (fatty acid binding protein 1)
- CEP43 (centrosomal protein 43)
- CSTF2 (cleavage stimulation factor subunit 2)
- HMGCS2 (3-hydroxy-3-methylglutaryl-CoA synthase 2)
- LRRC19 (leucine rich repeat containing 19)
- CYP2B6 (cytochrome P450 family 2 subfamily B member 6)
- TIMM8A (translocase of inner mitochondrial membrane 8A)
- NOX1 (NADPH oxidase 1)
- PDCD6IP (programmed cell death 6 interacting protein)
- POF1B (POF1B actin binding protein)
- MRPL17 (mitochondrial ribosomal protein L17)
- COA3 (cytochrome c oxidase assembly factor 3)
- MED14 (mediator complex subunit 14)
- MYO15B (myosin XVB)
- AIFM1 (apoptosis inducing factor mitochondria associated 1)
- BDH1 (3-hydroxybutyrate dehydrogenase 1)
- SLC39A2 (solute carrier family 39 member 2)
- FAR2 (fatty acyl-CoA reductase 2)
- ASB9 (ankyrin repeat and SOCS box containing 9)
- GPA33 (glycoprotein A33)
- GUCY2C (guanylate cyclase 2C)
- CLCA1 (chloride channel accessory 1)
- DDX23 (DEAD-box helicase 23)
- ACAA1 (acetyl-CoA acyltransferase 1)
- CASK (calcium/calmodulin dependent serine protein kinase)
- TRIM31 (tripartite motif containing 31)
- LY6G6D (lymphocyte antigen 6 family member G6D)
- SGK2 (serum/glucocorticoid regulated kinase 2)
- SLC6A6 (solute carrier family 6 member 6)
- KCNV1 (potassium voltage-gated channel modifier subfamily V member 1)
- LGR5 (leucine rich repeat containing G protein-coupled receptor 5)
- PECR (peroxisomal trans-2-enoyl-CoA reductase)
- ETFA (electron transfer flavoprotein subunit alpha)
- MOB1A (MOB kinase activator 1A)
- ZNF75D (zinc finger protein 75D)
- CFTR (CF transmembrane conductance regulator)
- BRCC3 (BRCA1/BRCA2-containing complex subunit 3)
- PTPRB (protein tyrosine phosphatase receptor type B)
- VIL1 (villin 1)
- CENPN (centromere protein N)
- OCRL (OCRL inositol polyphosphate-5-phosphatase)
- PHLPP2 (PH domain and leucine rich repeat protein phosphatase 2)
- NUP37 (nucleoporin 37)
- EDC3 (enhancer of mRNA decapping 3)
- CASP5 (caspase 5)
- ZNF33B (zinc finger protein 33B)
- SLC26A3 (solute carrier family 26 member 3)
- NDC1 (NDC1 transmembrane nucleoporin)
- OXSR1 (oxidative stress responsive kinase 1)
- MCTS1 (MCTS1 re-initiation and release factor)
- CLDN3 (claudin 3)
- GORASP1 (golgi reassembly stacking protein 1)
- OLFM4 (olfactomedin 4)
- MLEC (malectin)
- ADIPOR2 (adiponectin receptor 2)
- DAZAP2 (DAZ associated protein 2)
- BCL2L14 (BCL2 like 14)
- TMPRSS2 (transmembrane serine protease 2)
- SLC35A3 (solute carrier family 35 member A3)
- HOXB9 (homeobox B9)
- SELENBP1 (selenium binding protein 1)
- MLH1 (mutL homolog 1)
- VDR (vitamin D receptor)
- TMEM106C (transmembrane protein 106C)
- ACSL6 (acyl-CoA synthetase long chain family member 6)
- AK2 (adenylate kinase 2)
- ACADS (acyl-CoA dehydrogenase short chain)
- ZNF200 (zinc finger protein 200)
- CDX2 (caudal type homeobox 2)
- GPKOW (G-patch domain and KOW motifs)
- CDX1 (caudal type homeobox 1)
- MEP1A (meprin A subunit alpha)
- MAPRE3 (microtubule associated protein RP/EB family member 3)
- PPP1R14D (protein phosphatase 1 regulatory inhibitor subunit 14D)
- GAN (gigaxonin)
- RPGR (retinitis pigmentosa GTPase regulator)
- MYO1A (myosin IA)
- GRIN2D (glutamate ionotropic receptor NMDA type subunit 2D)
- TSR2 (TSR2 ribosome maturation factor)
- COQ3 (coenzyme Q3, methyltransferase)
- KIF5B (kinesin family member 5B)
- AQR (aquarius intron-binding spliceosomal factor)
- SPINK1 (serine peptidase inhibitor Kazal type 1)
- SCT (secretin)
- ANKHD1 (ankyrin repeat and KH domain containing 1)
- ABCB7 (ATP binding cassette subfamily B member 7)
- GRIK3 (glutamate ionotropic receptor kainate type subunit 3)
- CYP2B7P (cytochrome P450 family 2 subfamily B member 7, pseudogene)
- PLPP2 (phospholipid phosphatase 2)
- MRPS35 (mitochondrial ribosomal protein S35)
- ALOX15 (arachidonate 15-lipoxygenase)
- YIPF6 (Yip1 domain family member 6)
- ZNF263 (zinc finger protein 263)
- ATP6V0A2 (ATPase H+ transporting V0 subunit a2)
- USP3 (ubiquitin specific peptidase 3)
- TKFC (triokinase and FMN cyclase)
- HAAO (3-hydroxyanthranilate 3,4-dioxygenase)
- EIF4EBP2 (eukaryotic translation initiation factor 4E binding protein 2)
- RNF114 (ring finger protein 114)
- HKDC1 (hexokinase domain containing 1)
- XK (X-linked Kx blood group antigen, Kell and VPS13A binding protein)
- ASL (argininosuccinate lyase)
- MYD88 (MYD88 innate immune signal transduction adaptor)
- ARG2 (arginase 2)
- RAB21 (RAB21, member RAS oncogene family)
- DIAPH2 (diaphanous related formin 2)
- ARAF (A-Raf proto-oncogene, serine/threonine kinase)
- ODAM (odontogenic, ameloblast associated)
- EIF4G2 (eukaryotic translation initiation factor 4 gamma 2)
- CEBPG (CCAAT enhancer binding protein gamma)
- CDH17 (cadherin 17)
- ZNF12 (zinc finger protein 12)
- ETV7 (ETS variant transcription factor 7)
- LGALS4 (galectin 4)
- ALDH2 (aldehyde dehydrogenase 2 family member)
- PSMA1 (proteasome 20S subunit alpha 1)
- GMDS (GDP-mannose 4,6-dehydratase)
- CXCL11 (C-X-C motif chemokine ligand 11)
- RNF113A (ring finger protein 113A)
- RPA3 (replication protein A3)
- ADH6 (alcohol dehydrogenase 6 (class V))
- NUDT21 (nudix hydrolase 21)
- SLC9A2 (solute carrier family 9 member A2)
- PRR13 (proline rich 13)
- SAR1B (secretion associated Ras related GTPase 1B)
- GALNT4 (polypeptide N-acetylgalactosaminyltransferase 4)
- ETNK1 (ethanolamine kinase 1)
- CTPS2 (CTP synthase 2)
- PAK1 (p21 (RAC1) activated kinase 1)
- E2F8 (E2F transcription factor 8)
- CHPT1 (choline phosphotransferase 1)
- ZNF384 (zinc finger protein 384)
- FBXO34 (F-box protein 34)
- ELP4 (elongator acetyltransferase complex subunit 4)
- ACSM3 (acyl-CoA synthetase medium chain family member 3)
- RFC5 (replication factor C subunit 5)

Low expression (183):
STK25, DSC3, PHOX2A, TNKS, PACS1, SETMAR, LPCAT1, ZNF34, CEP170, GOLGA8A, TEP1, YPEL5, ZNF696, WASL, NRIP3, PAOX, BHLHE40, INHBA, ST3GAL2, SEPTIN2, SIPA1, SEC31A, EVL, QSOX1, DEGS1,
CTTNBP2NL, PRKAA2, MYO15A, RNF20, HDLBP, MAPK12, DYSF, ZKSCAN8, ISYNA1, KRT31, TCEA2, ORAI2, PIP5K1A, ICAM5, MRAS, NDRG3, RO60, ITPR1, OBSL1, CERT1, RAD23A, PER3, ANXA6, GNRHR, ATM,
GOLGA8B, SERHL, ENPP2, SMG6, MITF, MXRA8, GIT1, CALCOCO1, KLHL2, QTMAN, MPO, TOP3A, ZNF446, ZKSCAN7, MAPK7, DAPP1, FOXF1, UGT2B15, SYNE1, SPAG16, APBA2, AGAP2, ELOVL5, OXNAD1, FBXL2,
SDCCAG8, NXPE3, PIK3CD, MDFIC, MTHFD2L, SLC10A1, CCDC88A, FKRP, CD96, CNTFR, FKBP1A, COL4A6, DFFA, MPP1, FJX1, TOR1AIP2, NOVA2, SSBP2, TCHH, WDR7, COL18A1, KDSR, FBXO2, MAP9, SNAPC1,
RABAC1, STRA6, HHAT, MTMR9, CD72, VHL, COLGALT2, GFRA1, CYP7B1, VCAM1, RIBC2, CDK5R2, NNMT, ABLIM2, ITGBL1, RRAGD, CLASP1, RWDD2A, TIPRL, TBC1D5, LY6G6C, EPHB6, MAGEH1, SREK1IP1, BICD2,
DYNC2H1, ARHGEF17, EEF1A2, ADGRG2, CD93, FADS2, ICAM1, ACOX3, TIMM22, RGL1, P3H1, VCPIP1, GABRA2, RPS28, UCP3, HCG4, TSSK2, ZNF271P, SCAMP1, TTBK2, KCNMA1, CH25H, DTNB, ACYP2, AKT3,
SLC22A1, TBC1D9, ACKR3, OCA2, TNFSF4, GTPBP3, OGFR, SLC35E1, SIKE1, XPC, CDRT4, NPVF, PNMA1, PVT1, MAP7D1, ANGEL2, PLSCR3, FARSA, SGSM2, PTGES, GFPT2, ZFPM2, MOAP1, COL8A2, MAP3K6,
BCL2, ABHD8, GPLD1, CPN2, STXBP1, KHDRBS2, DNM1, NIN
